Gene list: PMC3566005-pone.0055596.s002.xls-DEI list-UP Regulated In Cancer
Species: Homo sapiens
Database: Enrichr library Rummagene signatures
Study: PMC3566005
Set type: gene sets mined from supplementary tables of open-access papers
Resource: https://rummagene.com/

Labelled up (429):
ABCC3, ACHE, ACSM3, ACY3, ADAM15, ADAM28, ADGRF1, AGR2, AHNAK2, ALDH1L1, ALDOA, AMBP, ANKRD22, ANLN, ARHGAP40, ARHGEF38, ATP10B, ATP1B1, B3GNT3, B4GALNT3, BACE2, BARX2, BCAS1, BCL2L15, BNIP5,
BUB1, BUB1B, C2CD4A, CA9, CAPN13, CAPN8, CAPNS2, CATSPERB, CBLC, CCDC160, CCNB1, CCNB2, CCNO, CD180, CD19, CD207, CD24, CD79A, CDC20, CDC6, CDCA3, CDCA5, CDCA7, CDCA8, CDH1,
CDH3, CDK1, CDKN3, CEACAM1, CEACAM5, CEACAM6, CEACAM7, CENPF, CFAP251, CFB, CHRDL2, CHRNB1, CHST5, CHST6, CILP, CILP2, CLDN3, CLDN9, CLIC6, COL10A1, COL11A1, COL17A1, COL1A1, COL3A1, COL9A2,
COMP, CP, CR2, CRABP2, CRLF1, CTHRC1, CXCL13, CXCL14, CXCL17, CYP24A1, DEPTOR, DERL3, DNAJC12, DNAJC22, DOK5, DPP4, DSP, DST, ECT2, EEF1A2, EFHC2, EFNA3, EFNA4, EGLN3, EIF3C,
EIF3CL, ENAH, ENC1, ENPP3, ENPP5, EPCAM, EPHA10, ERICH5, ERN2, ERO1A, ESPN, ETV4, F2RL1, FA2H, FAP, FBXO16, FBXO32, FCGBP, FCRL2, FCRL3, FCRL5, FERMT1, FGF11, FHL2, FOXA3,
FRK, FUT2, FUT2BP, FUT8, GALNT14, GALNT6, GALNT7, GCNT3, GFRA3, GINS2, GJB1, GJB2, GLB1L2, GLB1L3, GMDS, GOLGA7B, GOLM1, GPR160, GPR87, GPT2, GREM1, GRHL1, GRHL2, GSDMC, H2AC4,
H2AC8, H2BC5, HABP2, HCAR1, HELLS, HKDC1, HMGB3, HOOK1, HOXB2, HOXB7, HOXB9, HOXC10, HOXC11, HOXD1, HS3ST1, HS6ST2, IGF2BP3, IGFBP2, IGLL1, IGLL5, IGSF9, IL13RA2, INAVA, IQGAP3, ISLR,
ITGA11, ITGB2, KCNK5, KCNMB3, KCNN4, KDELR3, KIF11, KIF20A, KIF26B, KIF2C, KIF4A, KIF4B, KLHDC7A, KNTC1, KRT15, KRT16, KRT80, LAD1, LAMB3, LAMP5, LAPTM4B, LDAF1, LGI2, LGR4, LGSN,
LRRC31, LSR, LY6D, LY6K, MACC1, MAD2L1, MAGED2, MAL2, MANEAL, MAP1LC3A, MAP7D2, MDK, MELK, MESP1, MEX3A, MFSD6L, MIA, MMP1, MMP10, MMP11, MMP7, MND1, MPZL2, MROH6, MSI2,
MUC1, MUC20, MUC21, MX1, MX2, MYBL2, MYBPH, MYOF, MZB1, NAALADL2, NASP, NCAPG, NCCRP1, NDC80, NECTIN1, NECTIN4, NEK2, NHS, NLN, NQO1, NT5E, OCIAD2, P2RY6, P4HA3, PAFAH1B3,
PCDH7, PCLAF, PCP4L1, PCSK1N, PDGFC, PDIA4, PDK1, PDXDC1, PDXDC2P, PGM2L1, PIGR, PITX1, PLA2G4E, PLAT, PLAU, PLEK2, PLEKHN1, PLEKHS1, PLK1, PLOD2, PLPP2, PNMA8A, PNOC, PODNL1, PODXL2,
POF1B, POU2AF1, PPP1R14D, PPP1R1B, PRDX4, PROM2, PRSS22, PSAT1, PSD3, PSG1, PSG3, PSG4, PSG6, PSG7, PSG8, PSG9, PTK6, PTPRH, PYCR1, QPRT, RAB19, RAB26, RAB27B, RALGPS2, RAMP1,
RECQL4, REEP6, RET, RGS17, RHBDL1, RHBDL2, RHOV, RHPN1, RMI2, RNF43, S100A2, SACK1A, SBK1, SCIN, SCUBE3, SEPTIN9, SERINC2, SERPIND1, SEZ6L2, SFRP2, SGK2, SGPP2, SIX1, SIX4, SLC11A2,
SLC17A9, SLC25A10, SLC27A2, SLC2A1, SLC39A11, SLC41A2, SLC50A1, SLC5A3, SLC60A1, SLC6A3, SLC9A7, SLFN11, SLFN13, SMPDL3B, SOWAHB, SOX2, SOX4, SPACA4, SPAG4, SPDEF, SPINK1, SPINT2, SPP1, SPTB, SPTBN2,
SRD5A3, SRI, SRPX2, ST14, ST6GALNAC1, STEAP1, STEAP1B, STK32A, STK39, STX1A, STYK1, SULF1, SULT1C2, SYT7, SYTL2, TBX15, TBX6, TENM4, TEX9, TFAP2C, TFF1, THBS2, THNSL1, TK1, TLE6,
TMEM156, TMEM184A, TMEM45B, TMEM59L, TMEM63C, TMPRSS11E, TMPRSS13, TMPRSS4, TNFRSF17, TNS4, TONSL, TOP2A, TOX3, TPX2, TRIM2, TRIM46, TROAP, TSPAN1, TSPAN6, TUBB2B, TUBB3, TXNDC17, UBE2C, UBE2T, UCHL5,
UNC5CL, UPK3A, VCAN, VEZT, VIL1, VSTM2L, VTCN1, WFDC2, WFDC3, XDH, XKRX, YWHAZ, ZBTB18, ZNF117, ZNF486, ZNF490, ZNF506, ZNF595, ZNF679, ZNF708, ZNF716, ZNF718, ZNF722, ZNF726, ZNF728,
ZNF732, ZNF735, ZNF90, ZWINT
